Gene list: actin cytoskeleton reorganization (GO:0031532)
Species: Caenorhabditis elegans
Database: WormEnrichr library Coexpression Predicted GO Biological Process 2018
Set type: genes predicted for the term from their co-expression with genes already linked to it

Genes (35):
ari-1.4, arl-8, bath-43, cdc-25.1, daf-18, dsbn-1, dscc-1, ekl-4, emc-6, evl-18, jmjd-2, lat-1, lin-54, mbk-2, mcm-10, mdt-8, meg-3, mei-1, mes-4, mig-5, mrg-1, nse-1, nyn-2, phf-10, pie-1,
pig-1, pigu-1, pola-1, rab-14, rab-8, rad-51, sup-17, taf-12, unc-71, wdr-37
